HUMAN EMBRYO
Homo sapiens, Enrichr library ARCHS4 Tissues

Set type: genes most highly and specifically expressed in a cell line or tissue across uniformly processed public RNA-seq samples
Resource: http://amp.pharm.mssm.edu/archs4

Genes (2315):
INTS2, DIPK2A, CRYGEP, MRPL3, GPAM, FOXD3, NKX1-2, KRT8, EEF1A1P3, ORC5, SETP4, MSL3B, ADNP2, PET117, GTSE1, ALDH1B1, LYPLA2, PFDN4, CCNB1IP1, FAM184A, SH3PXD2B, HNRNPA2B1, DSN1, ZNF90, ADAMTS12,
DDR1, NETO1, EXOSC7, PARP2, NPFFR2, BNIP3P1, HES3, LIN28A, HTR1A, BEND3, ZFP42, PDCL3, CD24, PIPOX, GMNN, G2E3, HNRNPA1P10, TBCE, LEFTY1, CLN8, GPC6, NEFM, NETO2, CASK, KHDC3L,
SH3D19, TMEM170A, ZNF454, SNCAIP, SERINC5, CARNMT1, TMEM178B, FANCD2, ADAMTS3, CDCA7, FAXC, PGDP1, ERC2, SKA3, MTCL1, BRCA2, AFDN, NUP35, HNRNPA1P57, MKI67, KIFC1, CD2AP, HSPD1P9, HSPA4, GLMN,
NDUFV2P1, NOC3L, MRPL19, SCGB3A2, FBXO45, UST, ERRFI1, SLC44A3-AS1, SIKE1, CRIPTOP7, GPR50, NUDT10, RUVBL1, GAS2L3, C5orf22, LTV1, DKC1, RORB, CENPV, ZNF134, CCDC181, PPIH, ACTBP9, CYP26A1, NDUFC2-KCTD14,
ZMYM1, CRIPTO3, POLE2, TDRP, SLC29A2, SNRPA1, CENPE, SEZ6L2, H4C12, ASNSP1, EIF4EP2, HMGCS1, PLPPR3, MSMO1, EEF1A1P4, MEGF10, SMARCAD1, HSPA9P1, GPN3, ST6GAL2, NDUFAF7, KCNQ2, MTHFD2, NAF1, ACTN3,
ACTG1P19, HOOK1, HNRNPA1P65, ZNF860, ITSN1, PTTG1, WDR43, DPPA4, COX20P1, USP37, MAGED4B, HSPA8P9, MAP9, RAP2C, EME1, GAPDHP38, RPSAP11, HMMR, ZNF850, NLGN1, GRM8, ZNF74, BARX1, NPM1P36, ZNF663P,
ZNF443, HMGA1, CHEK1, LINGO1, EIF4E, TPM2, SOX2, ZNF649, SORBS1, RAD18, MCM5, ZNF532, LEFTY2, SMIM15, TRIT1, RCOR2, SETP20, KCNN2, NLN, CFDP1, MDFI, EIF4EBP1, LARP6, LEO1, HNRNPA1P45,
RARRES2, METTL1, RACGAP1, XPOTP1, CCT6P2, NFXL1, CAMSAP3, EFS, FAM86C2P, EDNRB, FGF19, TSPAN6, NECAB1, IGSF21, MTMR9, PEG10, EIF3CL, DGKK, CYP51A1, SMC3, CRABP2, PCDHA2, F11R, PSMC1P1, GRIP1,
NUP107, ELAVL2, CDCA8, COL4A2, TMEM92, ANLN, MRPS9, EEF1A1P2, PIEZO2, MZT1, EBP, CDCA5, WDHD1, B4GALNT4, LMNB2, NIP7, PSRC1, CTPS1, PAICSP3, GOLGA6A, FHIP1A, SHISA2, GRID2, DHX33, GARIN1B,
FLT1, HEATR1, DPCD, NLRP3P1, SLC38A1, YBX2, PLEKHA8, SETP14, USP44, PRIM2, KRTCAP3, JPH1, EXTL2, STARD4, ZNF121, NES, CD276, COPG2, KLHL23, TERF1P2, ADCY2, ZGRF1, HMGB3, CKAP2L, ZNRF3,
EZH2, FAM86GP, POLK, CAMKMT, KRT18P68, EEF1A1P12, C1orf94, HNRNPA1P1, SACS, ALG6, DHCR24, PATZ1, CDK1, DTL, PLRG1, LGI2, CACNG8, LMX1B, TEAD1, MARS2, ASPM, PABPC5, WEE1, ADGRA3, SGO1,
POLR1G, MAIP1, ZBTB39, FGFBP3, CPSF3, PLK4, TERF1P3, PSPH, KDR, KIF5C, SPRED1, GRTP1, HLA-DPB2, NPM1P6, CDCA7L, INCENP, CNN3, ARL5B, SLC39A14, HNRNPA1P44, ACTBP11, PSMD14, EPPK1, KRT18P17, PSMD12,
TBX22, TGIF1, HTR3A, PRKCG, HNRNPCP3, AUNIP, SLC2A14, FGF4, RRAS2, FSBP, LGR4, CHML, MRPL3P1, GRIN2D, TCEAL7, HAUS6, TUSC3, SSB, KIF1A, TRAIP, IGSF1, TRIM61, IGF2BP2, PLAA, TCEA1P2,
CCNG1, DISP3, IPO5, SPSB4, GDPD2, ADAM23, LAPTM4B, SYT13, FGFR4, KCTD14, GPRASP3, SLC25A5P7, ZNF551, TACR3, ESRP2, TXNDC9, ECE2, NINL, SLC1A3, MRPL44, CARD10, NPM1P32, WDR4, HSPD1P7, TMEM178A,
ZSCAN2, HSP90AB2P, POGLUT2, DESI2, DNA2, ZNF280C, ZNF280B, OPTC, ERBB2, GTF2H2C_2, MPP2, SORD, KNSTRN, KLK8, CLSPN, PIMREG, GID8, HNRNPA1P26, FAM220CP, HSPD1P1, POC1A, LRP4, GRIK5, ZFP62, ZFR2,
STRBP, AEN, NANOG, RFLNA, STEAP1B, ACTBP7, IPO11, TAF1A, SLC7A8, KCNG3, RND2, RYR2, LRGUK, RIDA, PTN, IMPACT, LCTL, CCNB1, ELOVL6, CALD1, MKS1, SQLE, FZD3, GAPDHP58, LYAR,
LDLRAD3, GARIN5A, TRIM6, GCSH, HTR1D, ANKRD18B, RNASEH1, PLK1, AFP, TRIM71, FEZF1, ADD2, MPV17L2, GXYLT2, EPHX3, PGAM1P5, NPM1P35, MIS18A, TUBBP6, GPR63, ZNF876P, KRT8P11, FAM171B, ZNF460, CDO1,
RCC2, DIAPH3, ZNF620, MRS2, SNX24, WWC1, ANKRD50, FAM222B, MEX3C, PMAIP1, NSUN7, CCNJL, MPHOSPH10, GPATCH4, LDOC1, STK26, KDM1A, GLYATL1, TMEM97, DZIP1, HSP90AB3P, TSSC2, SEPHS1P4, TCF15, NPM1P29,
KRT18, GNA14, GPR176, NELL2, IDH1, PYCR1, EEF2KMT, ZNF724, DSP, RGPD2, TLCD3A, PLEKHG4B, PDZD4, KRT18P48, IGFBP2, NAP1L1P1, CIMAP3, HNRNPA1P14, UBE2C, NUTM1, TUB, CBLN1, SLC39A1, IGLON5, CAP2,
MCM10, UNC13B, POU4F3, ZNF770, SLC7A5, ZNF681, MYEF2, MDN1, NPM1P43, PSAT1P1, KIF23, NPM1P12, NCAPG2, E2F8, AGO1, DBN1, OLIG3, CXCL12, HNRNPA1P52, TUBB6, ARHGAP42, P3H2, RIMS4, HSD11B2, BLM,
ANO5, HMBS, CAVIN4, EXOSC3, PLCH1, TMEM237, AK4, CENPH, SMS, METTL8P1, NRK, RAD54B, ZNF286A, SERBP1P5, FANCF, DLGAP5, H1-5, SERBP1, SLC6A8, MAP1B, NTS, NOTCH3, FOXM1, TICRR, MAGEF1,
RFC3, FIGN, RMI1, MCM2, HSPA8P16, SETP22, KCNT2, MBTD1, TCERG1L, GFY, RBM41, FGD1, KCND2, KCTD8, MAP2K6, TMEM167A, ARHGAP8, IL1RAPL2, EPB41L4B, SLC18B1, PLXNB1, LRRC40, COL22A1, FASTKD1, LDB2,
WNK2, HNRNPA1P27, CENPVL3, MAGOHB, SEMA6A, NPM1P14, NPM3, RGPD1, SLC6A15, USP31, HNRNPA1P66, HIP1, ARSK, PIF1, KLK13, ASIC2, TGIF2, LRP6, LRRC9, B9D1, PARP1, NR6A1, AS3MT, BCAT1, WDR12,
KIF18A, CDC6, RNASEH1P1, TUBB4A, RPL5P31, POU5F1P4, OBI1, KIF11, IPO4, LDHBP2, NECTIN3, LARGE2, CIAPIN1, ARID3B, GCNT2, OSBPL10, SALL2, NOL11, STC1, SWI5, LAS1L, EFNB3, TTK, TUBBP1, HNRNPA1P64,
KHDRBS3, KCNG1, B3GAT1, ZNF689, ST8SIA3, PPP1R9A, SLC5A6, CLIC4, IGDCC3, CD200, TRPC4, CHN1, NAMPTP1, TSPAN12, LONRF1, GLDC, RBBP4P4, WDR72, PTPRU, THAP9, AP1M2, RPS20P22, TAF1B, CDC7, DSCC1,
PTPRK, SERTM2, GBX2, GPT2, BEX2, LRAT, RHPN2, USP51, GAR1, CACHD1, ZNF488, WNT3, NCAPG, LHX1, FAM86C1P, COL4A6, ELMOD1, ENO1, TCL1B, PRDM14, HNRNPA1P36, ELAPOR2, PHF5A, HAS2, DBNDD1,
GABRA3, EFHB, CABYR, CPS1, NEIL3, LHCGR, OPRK1, ADGRL2, FGF2, NEO1, THSD7B, ADCY8, HNRNPA1P53, RRP9, TRPC1, TRDN, TMEM41B, PCGF6, UGT8, SEPHS1, NR2F6, RAB38, UBE2K, ZNF660, NECTIN1,
MAL2, HOMER1, KBTBD8, RPL12P19, NPM1P48, NPM1P27, URB2, ZNF711, POTEE, PXDN, FOXI2, CBX1, ACSS3, NUDT21, PROKR1, HSPD1P6, HSDL1, ABTB3, PUM3, PPP2R2B, NAV2, LRP8, LHX8, SFRP1, RPF2,
CUZD1, FEN1, PTMAP8, HNRNPA1P58, TUBAP2, TMEM151B, LARGE1, UGDH, TTF1, SBK1, SLC16A9, DBF4P1, DLG3, BMS1P10, KYAT3, AJUBA, NEMP1, ZNF730, MRPL45, TRIP13, SLC39A10, PCDHA6, ZNF423, TLX3, GTF2F2,
AGL, RCN1, KIF7, MCHR1, SETP3, RBM46, ID3, SLC19A2, TRIM24, SEMG1, ZDHHC22, RFC2, FOXB1, GALNT7, FKBP10, CCDC137, NOS1AP, KIF5A, PPIC, NPY1R, ART5, GUCA1A, ATIC, POTEF, ST8SIA2,
GDAP1, PIP4P2, TMEM215, PSAT1P3, ELOVL4, IWS1, NOL10, UCHL1, NFE2L3, HNRNPA1P22, KRT8P48, NANOGP2, PHF21B, CIT, CCDC172, GSTCD, NARS1, TNNI3, ZNF334, HNRNPA1P7, OIP5, RFC5, NAP1L1, SGCB, HSD17B6,
CEBPZ, NDUFAF4, DBF4, KCNMB4, PRMT3, RPL5P26, EEF1GP1, SHISAL2B, BRMS1L, FRAS1, CTNNAL1, GRIN2B, PDLIM1, SYT10, SETSIP, GPX8, CHST4, PARG, POU5F1, TLE1, ZNF35, MED12L, SMYD5, FGFR2, TMSB15A,
CCDC160, TBC1D16, KRT19, TUNAR, RNASEH2A, DNAH14, GJA1, AZIN1, SHROOM3, ABHD12B, GTF3C4, RFC4, MYO3A, YEATS4, FGFR1, RAD51, KCNN1, RPL5P25, KIRREL1, KLKB1, PCGF2, ANOS1, RCHY1, GNG4, MMP16,
MAD2L2, TENT5B, FLVCR1, WWC2, HNRNPA3P12, KIAA1217, ZIC5, WDR75, JADE3, PALM2AKAP2, PRKD1, GART, COL14A1, TFB2M, RAD54L, ZNF678, LPAR3, WASF1, ZNF718, CDK7P1, ZNF418, ZNF878, RNF26, EXOC6B, PAGR1,
ZDBF2, WDR45BP1, DTYMK, CDH3, GAPDHP73, MCM7, CRISPLD1, SRPK1, L3MBTL3, SPRY4, DLAT, APOC1, DYNC2H1, NUP160, NDC1, H2BC9, UCK2, SNRPF, CD9, CDT1, PHC1, CHRNA3, HNRNPA1P32, GSPT2, SF3A3,
SPTBN2, GCDH, CRIPTO, ITGA6, FAM86B1, CENPS-CORT, PALM3, ZNF311, NUDT11, SALL4, GOLM1, KRT19P1, CHAC1, TRAPPC13P1, CSE1L, PCDHB17P, MSANTD3-TMEFF1, PERP, NET1, GNPNAT1, CWC22, SMPDL3B, DNAJA2, TMEM108, SYT2,
CALCR, SMARCA1, DDX25, TRIL, RIMKLB, TAC1, PRIM1, RUNX1T1, TNMD, ADCYAP1R1, PSMG1, LAD1, RPL3P2, RPP40, MYH10, HSPE1P3, AURKA, ESCO1, ETV4, KDM4A, FNBP1L, CENPO, LGALSL, TMEM132B, CHRDL1,
YARS2, PRR36, PLAAT1, OTX2, RCC1, HS3ST5, TYMS, TERF1P1, SLIT2, LRRCC1, RAD17, CALB1, TLCD5, CDC14B, ATP11C, SOX4, KIF20A, BAG4, SLC2A10, ACACA, PSMD1, VSNL1, CCDC177, TRO, CDON,
ERCC6L, KRT8P36, SGO2, TMPRSS11E, TOP2A, TCF7L1, RPL5P8, NREP, POP7, CYP11A1, CDH2, PCDHB12, SLC1A5, SAAL1, MYSM1, ZFP37, NPM1P39, ZNF682, GABRP, HNRNPA1, GRHL2, ZIK1, B4GALT6, GGCT, HACD3,
FAM133A, HK2, MTF2, HNRNPA1P16, DDAH1, BNIP3P17, ZNF195, CNFN, RAB3B, METTL13, AURKB, TBL1Y, FAM117B, ZNF732, PLS3, GULP1, GREB1, TEAD4, GALNT13, TRIM36, CBS, STK38L, ACTG1P1, TAFA4, PCDH1,
FZD5, HNRNPA1P56, TERF1P5, SNRPD1, UBE2G1, EBF2, CAPN6, ABCB6, DCLK1, JAKMIP2, TRIAP1, TRIM2, CHST9, PRKG1, KNOP1P4, OVOL2, MYCN, ZNF501, MEX3D, ORC3, KIF4A, EIF4A1P10, ROBO1, COL4A1, ROR1,
PCDHA10, JARID2, STOX2, ZNF761, SMC2, CSNK2A1, SORBS2, NUP205, MAP4K3, MEST, FANCM, MTND5P10, NPM1P25, KPNA2, NUP93, CFAP91, NPM1P24, PAQR9, SH3GL3, PPP2R1B, HS6ST2, SPIN2A, TFAP2C, SYT1, PTPRG,
LGMNP1, SUPT16H, ADCY1, TNIK, PGAP1, EPB41L5, LIG1, CERS1, USP45, TAF4B, HSPA8P5, CALU, GNG12, KCNS3, CCDC141, PCDHB15, LRATD2, ANKRD34B, COQ3, SALL1, DCP2, ERVMER34-1, RHBDL3, HMGCR, TRIM45,
NUDT15, SEC63P1, CRMP1, CENPU, ZIC2, H1-1, CXADRP3, CRYBG2, OTUD3, SNRPN, GRM4, PARD6G, MCM4, ERCC8, ILF2P1, PCDHB10, NIPSNAP1, TUBB2A, RUMY2, TCEAL9, RARS1, SLF1, MAGEL2, NPM1P21, WRN,
CIP2A, POU4F1, ACAT2, ATAD5, STON2, PANK1, MORN4, ZNF93, CCT5, WDCP, HEPH, RPL22L1, SRRM4, BNC2, PSAT1, CDC45, ALDH7A1, YAP1, CDS1, STIL, SPINK5, DNALI1, MRPL37, ESRP1, NUAK1,
NASP, ADAMTS16, BBS4, ADM, CRYM, TDRD12, NAP1L4P3, POU5F1B, PHC1P1, TIGAR, AASS, MUC3A, ESF1, B3GNT7, ZNF165, CENPL, ARHGAP12, CBX5, KLHL4, PRDX1P1, ADSS2, GTF2H2C, IGDCC4, NXN, HNRNPA1P33,
LDHAP7, SOX3, VANGL2, ESPL1, FBN3, GPR37, GPC4, ANP32E, VWDE, CDR2L, TAC3, SYT3, ERLEC1P1, MTMR2, NARS2, BRINP1, PINX1, RAB34, CKMT1A, UACA, ZNF260, CLDN12, CGN, CLDN19, GINS1,
CRYGFP, NPM1P37, MFGE8, IGF2BP3, UNC13A, EDA2R, TMPO, SLC13A3, ARFGEF3, FAM234B, TIMM8A, ZNF215, TGFBR1, LARP4, CRIP3, NUS1, ZNF883, MOSPD1, SDC1, GAPDHP69, CCDC86, HNRNPA1P35, ABCE1, RAD51AP1, MDC1,
TPBG, ANKRD18CP, VDAC1P1, SLC25A4, IRX2, PODXL, KIF21A, COL1A1, MTCL3, PCDHB9, IL17RD, EDIL3, DCPH1, CEP55, TMPOP2, NODAL, NTHL1, SLC16A1, SNX7, RIMKLA, PPP4R4, PAFAH1B3, TIMP4, DPPA2, MMP15,
COMMD10, SENP1, CETN3, PCDHA12, PCOLCE2, PLP1, PRC1, CXADR, MFAP2, PPIL1, CTPS2, JPH3, MAK16, GPRC5B, VSIG10, RIMS2, FBP2, ZNF714, CLDN10, DDX20, PPAT, HMGXB4, ZNF398, TCN2, SEMA3A,
SLC25A17, LAMC3, MCM6, NPM1P46, SLC25A5P1, PDPN, VN1R81P, PKMP1, STK35, FAM171A1, BHLHE23, LARS2, CENPVL1, CYP2S1, TOX3, MORF4, DLL3, FANCL, LIG3, SP4, NRAS, EXOSC9, HNRNPKP4, FRMD5, H3P36,
CDC37L1, ZNF543, NUDCD1, KIAA1549, ANTXR1, TTLL4, HNRNPA1P38, SPCS2P4, MYO1B, FUBP3, CCDC140, IGSF3, BUB1B, MPHOSPH6, SYT14, POMK, RPSAP61, KIF26A, GRIA4, TLCD1, NUS1P2, ZNF738, PTPN13, SEMA5B, ZW10,
MELK, MID1, COL2A1, L1TD1, FZD7, CENPA, IQGAP3, PGAP2, PCDHGB6, SPAG5, GNPDA1, LRRN1, NXT2, TOM1L1, HNRNPA1P46, SUCLA2, CECR2, CAMKV, ACTC1, ZNF239, H2AZP3, LOC102724560, GAP43, ZWINT, MRPL30P1,
DNMT3B, MATN3, MRPL39, FHDC1, CCDC150P1, ZNF887P, CDH1, HNRNPA1P43, TMEM98, NMU, PRSS35, TRPM3, CHD7, SLC25A13, WSCD1, ADAMTS8, TIMCC, CCDC150, HSPD1P5, RRM2B, LTBP1, PCDHA14, NAA15, ZNF581, GRPEL2,
PCDH10, TROAP, TENM3, FGF12, HSPD1P2, ZNF214, RTKN2, ISOC1, HSPD1P8, MAST1, DDX11, NPM1P42, CDC25C, CTTNBP2, HTR7, HNRNPA3P1, PROSER1, MAGEA4, NUF2, PARP1P1, CBY1, CCKBR, DCAF12L2, UTP20, ASF1B,
NTMT1, CYB5R2, HNRNPA1P61, MRAP, NMNAT2, SHMT2, PTPRF, FAM169A, ATXN7L1, SEPTIN10, THOC1, RAB3C, CSMD2, SETP7, TJP1, BEX3, USP13, PTGES3P3, RPRM, EPHA8, AP1S2, KIF22, PALB2, ZNF587B, VRK1,
LRRK1, NPM1P23, CBR4, LRRTM4, POLA1, MFAP1, STRA6, TRMT6, DEPDC1B, POU6F2, COL11A1, PCDHA8, TPX2, DEPDC1, CDC20P1, TEX10, LAMC1, PALD1, COL4A5, NOP16, C13orf42, NSDHL, UGP2, XPO4, HNRNPA1P41,
RIOK2, ADAMTS7, GRPR, ZNF462, AADAT, FOXA3, AHCY, PCDHB2, DKKL1, GABRA1, MYBL2, GALNT17, RBBP4P1, SKIL, VAT1L, WDR5, EIF2S2P4, MAPK6, E2F7, ANOS2P, GPC2, HNRNPA1P8, MED20, FBXO30, DPPA3,
MASTL, KLHL7, CCDC34, MYCL, AMT, RND3, C17orf58, GFPT2, GEMIN5, ATRNL1, CCDC138, DYDC2, KBTBD7, GLI2, PBX1, TMEM74, PRTG, ALKBH8, CDK7, HNRNPA1P25, TIMM10, CCNB2, ZNF232, RTN4IP1, FABP3,
TARS1, TNFRSF12A, NCBP2, LRRC42, KIF15, DPH2, SSRP1, PUS3, SLC25A5P5, CHEK2, NUP62CL, SHANK2, SET, PAFAH1B2, PLPPR5, DMKN, CSTF2, NHLH2, CCDC169-SOHLH2, PAICSP4, COCH, COL9A3, SHISAL1, CHCHD4, NSG1,
CENPQ, ENAH, HNRNPA1P20, CDC123, SACK1B, PDCD2L, MTX2, SHCBP1, PRSS8, PRTFDC1, GAPDHP44, RFWD3, EPCAM, WDR89, TTC27, NRG3, KRT8P39, DMRTA1, PKMYT1, CCT6A, NUFIP1, NAA50, ZNF616, SUCLA2P1, KLHL13,
PARD3, HIC2, PCDH11Y, KIF14, LRP2, SEPTIN3, PCDHA11, NPM1P41, FAM124A, GAL, RPL39L, ZNF254, NALF2, BCL2L12, MRPL15, RNF2P1, HMGB1P20, FST, KLHDC7A, DNAJC9, UCMA, DNAJA1P3, PCDHA3, HEY2, SIRT1,
METAP1, YWHAEP5, PRR11, DPYSL5, KIF18B, DDX21, PURG, NHSL1, ALG1L1P, PSMB5, ZNF625, FOXH1, NPM1P50, ODAD2, HSP90AB6P, KLRG2, MTA3, DSG2, GINS2, EIF4EP5, HNRNPA1P19, HNRNPA1P51, NPM1P31, ATP1B2, CADM2,
ETV5, EPHA7, ZNF253, MAGEB17, CIB2, PDK1, BOD1, SKOR2, ZNF721, FAT1, NPM1P51, UGT3A2, HACL1, MOB4, ENOPH1, DNAAF5, PTBP2, SURF2, BUB1, COL26A1, ZNF114, NTAQ1, SLITRK3, G3BP1, PTPRZ1,
INHBE, IGF2BP1, GRB14, VCL, PIWIL2, USP28, TFB1M, FSTL1, TET1, UTP14A, SYNGR3, MCRIP2P1, NHEJ1, EXO1, ADAMTS19, RNF2, ARHGEF35, CHST8, TMTC4, IPO8P1, CASP3, BASP1P1, SORD2P, SYN3, GAL3ST3,
POU3F1, MB21D2, FGF11, SELENOI, ACSL3, LRIG1, HSPA8P8, SHROOM2, CCL26, PNMA8A, IGSF9, HMGA2, ETV1, SPDL1, MND1, GTPBP4, ADGRL3, HMCN1, ZBBX, LIN9, SELENOV, MRPL17, ANKEF1, PCDHB3, ADAMTS20,
SETP2, AGPAT5, CHRNA9, COL9A1, UBE2T, GAN, CCNE1, KIF3C, TFAP2B, PAX3, ASS1, COL18A1, CDCA2, PNPLA3, UNG, PCNA, SASS6, ZC4H2, SPAST, RNF138, NT5DC2, GAPDHP63, GPR19, SUSD5, FBLN1,
FREM2, CA14, TMEFF1, VASH2, EEF1A1P36, WDR77, DPH6, SORCS1, UBE2SP2, FUT9, SETP21, COL1A2, POU2F1, CCDC77, SOX11, THY1, SLC35B4, LRRC8A, TUBB, COL5A2, GPRIN2, TMEM47, CCNJ, DCX, E2F3,
SLC25A5P3, NMRK2, N4BP3, TRMT11, NPM1P22, CCDC74A, ZNF670, HMGN5, NPM1P2, FBXO5, TMEM177, ZNF322P1, SEMA3D, CTH, SAPCD2, PTGES3, BEX1, SULT4A1, MCC, GABRQ, CHAF1A, SERPINH1, YES1, HUNK, AMMECR1,
EIF4A1P4, BYSL, SMO, DCBLD2, AKAP12, MGME1, HNRNPA3P6, FANCI, ZNF589, GLI3, BCCIP, SUPT16HP1, CLDN6, ATP1A2, DAB1, DCAF12L1, PAICS, FABP5P7, SLC4A11, GLB1L3, ABHD17C, SLC16A2, CAAP1, POLR3G, VCAN,
ZNF614, SIX4, GAPDHP2, GOT2P3, TLE1P1, XPOT, PAIP2B, TMA16, FTSJ3, HTR2C, ADGRV1, MDH1B, JPH4, CDKN3, CMAS, P2RY1, OR7E12P, CACYBPP2, PMEL, PABPC4L, KCNK10, ANKRD13C-DT, ZIC3, FANCG, PCDHB5,
TIMELESS, GAPDHP65, KDF1, AKAP7, RDX, NPM1P5, SLC10A4, DNAAF2, ZNF146, HNRNPA1P24, BMP7, DCUN1D4, RAB15, ZFHX2, WFDC2, NPM1P9, MARK1, SLC27A6, LIN28B, RBPMS2, CACNG7, PARPBP, DLG5, FASTKD2, XKR7,
CDH8, CCNF, MYH2, NPY5R, GJB7, PTPRD, NLGN4X, USP43, RTP1, ASNS, CCDC43, DPPA5, SLC35F1, AIMP2, TSR1, LAP3P2, CPVL, LARP7, TMSB4Y, MAD2L1, PLS1, HSP90B3P, MIR1915HG, IGFBPL1, GPR143,
CKAP2, MSH2, HSP90AA6P, ZMAT4, ZNF845, MRM2, TET1P1, NANOGP1, CCDC112, BTF3L4, PUDP, BEND4, ZNF300, RBFOX2, TRMT5, SH3BGRL2, CPZ, CBX2, KHDRBS2, SUV39H2, HNRNPCP6, ITGB5, HMGB3P6, ZNF483, APOO,
CDC23, NFYB, RANBP17, GPR27, UHRF1, KIF2C, IRS4, TERF1P4, NEK2, KRT18P11, OLFML3, RPE, CCDC144NL, JADE1, KDM5B, NXPH2, PRSS16, DRAXIN, ALPL, PPM1H, NOP56P3, NBEA, MTX3, HNRNPA1P2, LSR,
TEAD2, GGH, PROM1, NAP1L1P3, SIX6, AIF1L, SCML2, TUBG1, PABPC1P2, IFT52, EEF1A1P29, LIFR, PCDHAC2, ALX1, RBBP8, OLFM1, SCNN1A, RIT2, SKP2, SLC38A4, LNX1, BARD1, NUSAP1, ENPP1, ITLN2,
ARMC9, KIF4B, PHF6, MAP7, GPR160, CTNNA2, TRIM37, YAE1, SAE1, DNMT3A, EIF4BP7, TUBBP2, MTFP1, TCF7L2, ACOT7, KRAS, TEX15, TRAM1L1, SKIDA1, KCTD3, CSRP2, TCEAL5, PPP1R17, ACTL6A, UNC5B,
DPPA3P2, KNOP1, DDIAS, B3GALT1, PCDH11X, POLR1B, PTGES3L-AARSD1, ZNF826P, EEF1A1P9, TERF1, RAB25, HSPA8P1, CHRNA5, MSANTD3, SALL3, LDHAP4, ZNF618, PRMT5, SLC29A1, THAP1, RASL11B, TMEM200C, PRMT6, DHCR7, SNRPFP1,
CYP26C1, HNRNPA1P55, TFAM, PNMA6B, GPM6B, MMD, MEX3A, NANOGP8, DENR, MGST1, DOK5, NCAPH, MSH6, GAPDHP21, ANK2, CPAP, AKAP1, NEK2P4, PDE9A, SCAND3, DSC2, PRICKLE1, RBMX2, NTM, KRT18P16,
ECEL1, SMC4, ZNF695, SHPK, MAGEC2, ZNF729, EEF1A1P25, SPTSSB, KIAA1958, SDC2, DACH2, LEMD1, SYT9, GJC1, HSPA14, PRKAA2, HNRNPA1P4, RRM2, PREX2, EPHA1, HAS3, PCDHAC1, APELA, OTUD6B, PRKCI,
TUBB3, BIRC5, UBE2E2, FABP7, ZWILCH, PBK, HRK, PPID, HNRNPCP2, TXLNG, N4BP2, PTMAP3, HNRNPA1P6, FBN2, SIRAL1, MTFR2, SINHCAFP1, CDCA4, ALOX12P2, SLC2A1, RASSF8, TMEM132D, GAPDHP71, PFAS, RRP15,
PDCL, RAB39A, TRUB1, WDR3, ORC1, WASF3, SC5D, C3CER1, TIPIN, HHLA1, NCAPD3, MARCKSL1, CKS1B, NAP1L3, TK1, NPM1P33, LRR1, ARHGAP11A, TDRKH, CHODL, MTAP, EPHB4, GABRB3, LRCH2, NAP1L2,
ACVR2B, PARD6B, QRFPR, GDF3, UTP15, GET1P1, PTGFRN, NPM1, ARL6IP6, SOX13, SYT6, WNK3, RRP1B, PUS7, MSI1, SPIN4, CALN1, PTGIS, CWC27, GPR161, FKBP1B, FUT3, TUBB2BP1, MIMS1, CAMSAP2,
ZNF256, EEF1A1P24, CDCA3, CKAP5, ADH5P4, HCN4, E2F5, ZNF608, SETP1, ZNF138, HJURP, NEK3, CENPM, S100A13, CHCHD6, RBPMS, HNRNPA1P67, FSD1, CDC25A, TRMT10C, GPC3, GRB7, FAM86JP, NUCLEOLIN, ESCO2,
DNMBP, MLF1, CKMT1B, PFN2, LDHB, RAB17, ENTREP1, DHFR, HSP90AB1, PHGDH, SNHG33, CCNA2, HSPD1, UNC5D, NALF1, ST6GALNAC3, FAT3, CHAC2, VRTN, BRCA1, EEF1A1P38, RBMXL1, SLC35F2, ECT2, ZSCAN10,
SLC2A3, TMTC3, HILPDA, QSER1, PKIB, RMI2, SLC7A3, CENPW, CENPN, NPM1P4, TAFA5, PAWR, ACRV1, SCD, COBL, HNRNPH1P3, INAVA, LAMA1, EGLN3, CNTNAP2, ANKS6, NOLC1, HNRNPA1P37, CDYL, PGBD1,
NAE1, DNAJC11, ZNF607, PCYT1B, DCUN1D5, MTHFD1L, CKB, COL21A1, SDHAF3, SPRY1, NUP54, HELLS, DLGAP1, ARHGAP19, TTC9, CDC20, MDK, NPM1P38, UPF3B, FOXI3, CUTC, ALMS1, TEX13B, RPS3AP34, HDAC2,
ATP1A3, PLA2G3, POLR3B, MCM3, SACK1D, HNRNPA3P10, CFAP263, EEF1E1, NDC80, TMEM35A, RPL7P20, PPM1E, RAI14, PIP5KL1, HSP90AA5P, STC2, ZNF322, HYCC1, TNNT1, TUBB2B, SOWAHC, CALCB, AARS1, LRRIQ1, PSIP1,
NPM1P8, NIF3L1, BRWD3, RIOK1, PIGW, ZNF92, ZNF217, SRP9, PGM2L1, HSD17B4, CACNG5, LYPD6, ARMCX2, NKAIN1, RPRD1A, HAUS1, GNL3, ANKRD18A, HSPD1P16, GOT2P2, CCND1, ACTA1, SLC7A11, CACNA2D1, ZC3HC1,
TDP1, CGNL1, PJA1, TARBP2, XKR6, WASL, SV2A, DDX50P2, CENPF, PCDH18, GNGT1, CRABP1, DAZL, AUTS2, HNRNPA1P28, TCF3, STXBP5L, EEF1A1P8, PHF14, BCHE, PAK1IP1, CYYR1, GTF2E1, BTBD17, GAPDHP1,
NEFL, ZNF281, ETAA1, CLDN7, DCAF13, GYG2, TRIML2, TCEAL2, FGD6, FBXL21P, HNRNPA1P47, RASL10B, EXOSC3P1, MCM8, WDR35, SMARCC1, VN1R51P, CCT5P1, VWA3B, NOVA2, ATCAY, MREG, ARHGEF19, DENND2A, NPM1P10,
HMGB1P4, DPYSL3, RPSAP43, IDO1, TNFSF11, ASAP3, B3GALT5, YBX1P2, RRM1, ARG2, CENPI, TEAD3, DOCK1, MAGED4, BAIAP2L1, NLGN4Y, MRPL50, HNRNPA3P5, SFRP2, MYOZ3, RNF182, HSP90AA4P, HMX2, THOC3, CTSV,
ZUP1, DARS2, PSMC3IP, COL25A1, RPSAP4, CTTN, HESX1, NPM1P19, GABRA5, FANCB, FERMT2, SCG3, SNX18P3, BCL9, SLC38A9
